microRNA set: Congenital deafness
Species: Homo sapiens
Database: miEAA, MNDR precursor

microRNAs (1):
- hsa-mir-183
